# glycogen catabolic process

Organism: Homo sapiens
Source: Gene Ontology annotations
Aspect: biological process
Evidence codes: IBA biological aspect of ancestor; IDA direct assay; IEA electronic annotation; IMP mutant phenotype; NAS non-traceable author statement; TAS traceable author statement

The chemical reactions and pathways resulting in the breakdown of glycogen, a polydisperse, highly branched glucan composed of chains of D-glucose residues.

Genes annotated directly (13):
- AGL (amylo-alpha-1,6-glucosidase and 4-alpha-glucanotransferase): involved in, TAS; IEA; IBA
- AKR1E2 (aldo-keto reductase family 1 member E2): involved in, TAS
- GAA (alpha glucosidase): involved in, IDA PMID:29061980; IDA PMID:9505277; TAS; IBA; 1 more
- PGM1 (phosphoglucomutase 1): acts upstream of or within, IMP PMID:28882528
- PGM2 (phosphoglucomutase 2): involved in, IEA
- PHKA1 (phosphorylase kinase regulatory subunit alpha 1): involved in, IDA PMID:38548794
- PHKB (phosphorylase kinase regulatory subunit beta): involved in, IDA PMID:38548794
- PHKG1 (phosphorylase kinase catalytic subunit gamma 1): involved in, IDA PMID:38548794; TAS; IEA
- PHKG2 (phosphorylase kinase catalytic subunit gamma 2): involved in, TAS; IEA
- PYGB (glycogen phosphorylase B): involved in, NAS PMID:3346228; IBA; IEA
- PYGL (glycogen phosphorylase L): involved in, IBA; IEA
- PYGM (glycogen phosphorylase, muscle associated): involved in, IDA PMID:1150650; IMP PMID:8316268; IBA
- STBD1 (starch binding domain 1): involved in, IMP PMID:20810658

Complexes and other annotated entities (1):
- Phosphorylase kinase, muscle variant: involved in, IDA PMID:38548794

Further genes annotated to more specific terms (10):
ATG2B, WIPI1, WDR45B, RB1CC1, WIPI2, GABARAPL1, ATG3, WDR45, ATG2A, ATG12

Identifier: GO:0005980
Synonyms: glycogen breakdown; glycogen catabolism; glycogen degradation; glycogenolysis
Parent terms: is a glycogen metabolic process; is a glucan catabolic process
Child terms with annotated genes: glycophagy (12)
